Disease: hereditary nonpolyposis colorectal cancer type 5
Species: Mus musculus
Database: Alliance of Genome Resources disease annotations
Description: A Lynch syndrome that has material basis in heterozygous mutation in the MSH6 gene on chromosome 2p16.
Identifier: DOID:0070272
Synonyms: hereditary nonpolyposis colon cancer type 5; HNPCC5; Lynch syndrome 5
Parent terms: is a Lynch syndrome
Evidence codes: IEA electronic annotation

Associated genes (1):
- Msh6 (mutS homolog 6): implicated via orthology, IEA based on MSH6 (Hsa), Msh6 (Rno)
